Canertinib
Homo sapiens, Harmonizome dataset CTD Gene-Chemical Interactions

A quinazoline compound having a 3-chloro-4-fluoroanilino group at the 4-position, a propenamido group at the 6-position, and a 3-morpholinopropoxy group at the 7-position. (Chemical Entities of Biological Interest Ontology, CHEBI_61399)

Link: http://ctdbase.org/detail.go?type=chem&acc=C420268
Set type: chemical
Association: gene-chemical associations by manual literature curation
Measurement: association by literature curation

Genes (7):
EGF, VEGFA, CXCL8, MAPK3, EGFR, MAPK1, ERBB2
